# L-glutamine:D-fructose-6-phosphate transaminase (isomerizing) activity

Organism: Canis lupus familiaris
Source: Gene Ontology annotations
Aspect: molecular function
Evidence codes: IEA electronic annotation

Catalysis of the reaction: D-fructose 6-phosphate + L-glutamine = D-glucosamine 6-phosphate + L-glutamate.

Genes annotated directly (2):
- GFPT1 (glutamine--fructose-6-phosphate transaminase 1): enables, IEA
- GFPT2 (glutamine-fructose-6-phosphate transaminase 2): enables, IEA

Identifier: GO:0004360
Synonyms: glucosamine-6-phosphate isomerase (glutamine-forming) activity; glutamine-fructose-6-phosphate transaminase (isomerizing) activity
Parent terms: is a amino acid transaminase activity
